Organism: Danio rerio
Source: Gene Ontology annotations
Aspect: molecular function
Evidence codes: IBA biological aspect of ancestor

Genes annotated directly (1):
- kdm8 (lysine demethylase 8): enables, IBA

GO term: peptidyl-arginine 3-dioxygenase activity
Catalyzes the reaction: 2-oxoglutarate + [protein]-L-arginine + O2 = [protein]-(3R)-3-hydroxy-L-arginine + CO2 + succinate.
Identifier: GO:0106157
Synonyms: L-arginine 3-hydroxylase activity
Parent terms: is a 2-oxoglutarate-dependent dioxygenase activity; is a catalytic activity, acting on a protein
